Organism: Xenopus tropicalis
Source: Gene Ontology annotations
Aspect: molecular function
Evidence codes: IBA biological aspect of ancestor; IEA electronic annotation

Genes annotated directly (6):
- hmbox1 (homeobox containing 1): enables, IEA
- terf1: enables, IEA
- acd (ACD shelterin complex subunit and telomerase recruitment factor): enables, IEA; IBA
- terf2: enables, IEA
- xrcc6 (X-ray repair complementing defective repair in Chinese hamster cells 6): enables, IEA; IBA
- xrcc5 (X-ray repair complementing defective repair in Chinese hamster cells 5): enables, IEA; IBA

Genes annotated directly: enables, IBA (10):
smg5, telo2, ten1, tinf2, stn1, upf3a, smg7, ctc1, smg6, terf2ip

Further genes annotated to more specific terms (2):
pot1, rad50

GO term: telomeric repeat DNA binding
Any molecular function by which a gene product interacts selectively and non-covalently with a telomeric DNA repeat sequence.
Identifier: GO:0042162
Synonyms: telomeric repeat binding
Parent terms: is a sequence-specific DNA binding
Child terms with annotated genes: double-stranded telomeric DNA binding (4); single-stranded telomeric DNA binding (4)
